# GLDC

Organism: Homo sapiens
Source: miEAA, NPInter mature

microRNAs (21):
hsa-miR-876-3p, hsa-miR-448, hsa-miR-183-3p, hsa-miR-30a-3p, hsa-miR-30d-3p, hsa-miR-22-3p, hsa-miR-1266-5p, hsa-miR-30e-3p, hsa-miR-30b-3p, hsa-miR-18b-5p, hsa-miR-4292, hsa-miR-877-3p, hsa-miR-1303, hsa-miR-455-3p, hsa-miR-3148, hsa-miR-3127-5p, hsa-miR-188-3p, hsa-miR-30c-1-3p, hsa-miR-3167, hsa-miR-3125, hsa-miR-874-3p
